Gene set: TG(20:1(11Z)/22:6(4Z,7Z,10Z,13Z,16Z,19Z)/20:2n6)
Species: Homo sapiens
Database: Harmonizome dataset HMDB Metabolites of Enzymes
Link: http://www.hmdb.ca/metabolites/HMDB50838
Set type: metabolite
Association: protein-metabolite associations by manual literature curation
Measurement: association by literature curation

Genes (34):
- APOA1 (apolipoprotein A1)
- APOA4 (apolipoprotein A4)
- APOA5 (apolipoprotein A5)
- APOB (apolipoprotein B)
- APOC3 (apolipoprotein C3)
- APOE (apolipoprotein E)
- CD36 (CD36 molecule (CD36 blood group))
- CEL (carboxyl ester lipase)
- CES1 (carboxylesterase 1)
- CETP (cholesteryl ester transfer protein)
- CPT1A (carnitine palmitoyltransferase 1A)
- CPT1B (carnitine palmitoyltransferase 1B)
- CPT2 (carnitine palmitoyltransferase 2)
- DGAT1 (diacylglycerol O-acyltransferase 1)
- DGAT2 (diacylglycerol O-acyltransferase 2)
- LIPA (lipase A, lysosomal acid type)
- LIPC (lipase C, hepatic type)
- LIPE (lipase E, hormone sensitive type)
- LIPF (lipase F, gastric type)
- LIPG (lipase G, endothelial type)
- LPL (lipoprotein lipase)
- MGLL (monoglyceride lipase)
- MOGAT1 (monoacylglycerol O-acyltransferase 1)
- MOGAT2 (monoacylglycerol O-acyltransferase 2)
- MOGAT3 (monoacylglycerol O-acyltransferase 3)
- MTTP (microsomal triglyceride transfer protein)
- P4HB (prolyl 4-hydroxylase subunit beta)
- PLB1 (phospholipase B1)
- PNLIP (pancreatic lipase)
- PNLIPRP1 (pancreatic lipase related protein 1)
- PNLIPRP2 (pancreatic lipase related protein 2 (gene/pseudogene))
- PNPLA3 (patatin like domain 3, 1-acylglycerol-3-phosphate O-acyltransferase)
- PNPLA4 (patatin like domain 4, phospholipase and triacylglycerol lipase)
- SLC27A1 (solute carrier family 27 member 1)
